Organism: Homo sapiens
Source: miEAA, NPInter mature

microRNAs (15):
- hsa-miR-379-3p
- hsa-miR-2054
- hsa-miR-21-3p
- hsa-miR-126-3p
- hsa-miR-548g-3p
- hsa-miR-449b-3p
- hsa-miR-656-3p
- hsa-miR-16-1-3p
- hsa-miR-411-3p
- hsa-miR-7-2-3p
- hsa-miR-125b-5p
- hsa-miR-190a-5p
- hsa-miR-2053
- hsa-miR-125b-2-3p
- hsa-miR-4261

microRNA set: RASGRP1
